# MSX2 (msh homeobox 2)

Organism: Homo sapiens
Source: ChEA3 tissue library, muscle
Content: genes co-expressed with the factor in samples of this tissue

Co-expressed genes (299):
LIX1, BMP2, CTTNBP2, DSP, BAMBI, KDM5B, LEF1, ISOC1, GJA3, SALL2, HCN4, TRPC3, SINHCAF, GATA5, DPP3P2, KCNH7, WNT2, TDRP, PBX3, FAM169A, ARID3B, PGAM1, TBX20, FBN2, MCRIP2P1,
EZR, PCYT1B, RALYL, NSUN7, ID4, DNAJC6, ADAMTS19, ELAPOR2, PKP2, WASF1, UNC119, PDK1, TMEM51, TBX5, POTEF, SMAD6, KDM1A, TGIF2, RAB38, CXXC4, HIC2, KNDC1, MACROH2A2, EGFEM1P, CREM,
EPOR, VCAM1, NIPSNAP1, DCAKD, DOK4, NOL4L, ZC4H2, ARTN, DLG3, RP11-549A6.1, PCDHA3, VWDE, CDH3, PDK3, FIGN, NKX2-5, KCNMB4, CBX5, SLC36A4, PRICKLE1, CXADR, WFIKKN1, ZMYM3, ATP1A1, KCNIP4,
ZNRF3, LDHB, PLEKHG4B, IGF2BP1, CYFIP2, NAV2, ARHGAP42, CACNB2, NINL, CIMAP3, PLEKHA8, FGD1, CPS1, PTH1R, ASXL3, EFNA4, TRIM24, FGFR3, PRKCZ, HOOK1, ARL5B, WEE1, USH1G, PLPPR3, RP11-415I12.2,
TBX2, MACROH2A1, BEX4, SPMIP4, SALL1, CARMIL1, HOXB1, CAMSAP3, DSG2, IRX4, ATXN7L3B, TET1, CTPS2, PCDHAC1, GRIP1, STK26, IGF2BP2, NRSN2, VPS37D, MLLT3, CACHD1, SLC39A10, BMP5, SORD, SPSB4,
PHF21B, RAB3IP, TMEFF1, KIF26B, ERC2, SGPL1, GATA6, MTCH1, WDR86, TANC2, ZNF608, ZNF521, LIN7A, PLD3, SKIDA1, CAND1, EPB41L3, EFHC2, AFF2, SHROOM2, RHPN2, IRX1, TNFRSF19, ETV1, USP11,
LPAR2, CLDN6, TMEM92, CACNA1D, MYCN, AKIRIN1, AGBL5, SENP1, DCAF7, ODAM, SPINT2, ARID3A, LYZL4, MIF, DIPK1B, NUDT4, BIK, CBX4, PTPRD, TRIM71, RADIL, MYOCD, RYR2, COL6A4P2, MIR1915HG,
DSC2, TRPC1, USP51, REST, PRTG, DNMT3B, FBXO7, NELL2, CFAP144, JPH3, SETD5, CADPS, F11R, TMEM200C, C1QTNF4, SC5D, TSPAN6, TUB, SOX12, RIMS3, CDC42BPG, FAM201B, RP11-350D17.3, RP11-98H4.1, LRFN1,
DACT1, ZNF775, MAPK1IP1L, PTPN13, MYEF2, SIAH2, RND2, ACVR1B, MPP2, QPRT, ZNF391, VANGL2, DOK6, TLE6, CES5AP1, CDKL2, RCOR2, ADD2, IRF2BPL, PURG, WLS, ADNP2, SMAD7, ARMH4, RMI2,
NONO, KDF1, YWHAZ, PRXL2B, GLCCI1, LMNTD2, MATCAP2, MEX3A, EHMT2, GNAS, SMARCA1, EFNA3, CERS4, SMARCC1, HAND2, WNK3, RASSF7, RHBDD2, NT5C3B, CBX2, ISL1, GATA4, CDC14B, SS18, FOXH1,
VGLL4, CCNJL, ZBBX, CMTM4, ZBTB39, ADGRB2, MEIS3, MEIS2, DNAI1, PITPNB, JADE3, HMGN1, TJP1, KLHL14, MSANTD3-TMEFF1, PHF6, RTN4RL1, ENTPD4, CBL, RSPH14, ID2, ROR2, NAT14, SREBF2, SLC30A3,
CHD4, SMARCE1, DAB1, MID1, SP6, BAIAP2L1, IFT140, SUCO, TFG, UNC5C, SFXN1, ETNK2, DIP2B, RPS6KA1, BUB1, IGF2BP3, LRRC75B, TRH, PLAGL2, TMBIM6, CCDC141, FAM241B, STRBP, EPHA8
